Organism: Homo sapiens
Source: Enrichr library BioPlex 2017
Set type: proteins that physically interact with the named protein or belong to its complex
Resource: http://bioplex.hms.harvard.edu/

Genes (31):
CAND2 ATM FASTKD1 TUBB8 ATL3 NLRX1 ARHGEF40 RNASEL PRKDC PPTC7 CAV1 ACAD10 LMBRD2 RTCA BTAF1 TAMM41 SPG7 PDS5A ATP2B2 XPO1 SLC25A35 DNAJC19 ARFGEF3 POTEF PPP2R5E
FANCD2 EFR3A BDH1 MTX1 PDS5B TTK

Gene list: LPAR4
